Gene list: BL4285 (HGS)
Species: Homo sapiens
Database: Harmonizome dataset NURSA Protein Complexes
Set type: protein complex
Association: protein-protein complex associations by identification of protein in complex recovered using IP-MS
Measurement: protein complex by immuno-precipitation followed by mass spectrometry

Genes (67):
ACTG1, ACTG2, ANXA2, BANP, C4B, CCT2, CCT4, CEP164, DCD, DDX17, DIAPH3, EEF1A1, EEF1A2, EIF2S1, EIF4A2, EIF4A3, FASN, GCN1, HGS, HNRNPU, HSP90AA1, HSP90AB1, HSPA1B, HSPA1L, HSPA2,
HSPA4, HSPA4L, HSPA5, HSPA6, HSPA8, HSPA9, KARS1, KIF23, KIF2C, KNSTRN, LDHB, LMNA, NDRG1, PCBP1, PCBP3, PHGDH, PPP1R3A, PRDX1, PRMT6, RAB1A, RAB33B, RPRD1A, RPRD1B, RUVBL1, SEPTIN2,
SEPTIN8, SEPTIN9, STAM, STAM2, TPI1, TPR, TRIM21, TRIM28, TUBA3E, TUBB, TUBB2A, TUBB4B, TUBB6, TUBB7P, UBA52, VCP, VIM
